post-embryonic appendage morphogenesis
Drosophila melanogaster, Gene Ontology annotations

The process, occurring after embryonic development, by which the anatomical structures of an appendage are generated and organized. An appendage is an organ or part that is attached to the trunk of an organism, such as a limb or a branch.

Identifier: GO:0035120
Parent terms: is a post-embryonic animal morphogenesis; is a appendage morphogenesis
Child terms with annotated genes: imaginal disc-derived wing morphogenesis (281); imaginal disc-derived leg morphogenesis (70); haltere morphogenesis (2)
Aspect: biological process
Further genes annotated only to more specific terms: 324
Evidence codes: IMP mutant phenotype

Genes annotated directly (1):
- D (Dichaete): involved in, IMP PMID:10625538
